Organism: Bos taurus
Source: Gene Ontology annotations
Aspect: biological process
Evidence codes: IEA electronic annotation

Genes annotated directly: involved in, IEA (4):
AVPR1B, CD244, PTH, SNCA

Further genes annotated to more specific terms (3):
- LHCGR (luteinizing hormone/choriogonadotropin receptor)
- GPER1 (G protein-coupled estrogen receptor 1)
- P2RY6 (pyrimidinergic receptor P2Y6)

GO term: positive regulation of inositol phosphate biosynthetic process
Any process that increases the rate, frequency or extent of inositol phosphate biosynthesis. Inositol phosphate biosynthetic processes are the chemical reactions and pathways resulting in the formation of an inositol phosphate, 1,2,3,4,5,6-cyclohexanehexol, with one or more phosphate groups attached.
Identifier: GO:0060732
Parent terms: is a positive regulation of phosphorus metabolic process; is a regulation of inositol phosphate biosynthetic process; is a positive regulation of carbohydrate metabolic process; is a positive regulation of alcohol biosynthetic process
Regulates: positively regulates inositol phosphate biosynthetic process
Child terms with annotated genes: positive regulation of inositol trisphosphate biosynthetic process (3)
